Disease: Aquaporin 1 Deficiency
Species: Rattus norvegicus
Database: Rat Genome Database disease ontology annotations
Identifier: DOID:9004180
Synonyms: AQP1-RELATED CONDITION; COLTON-NULL
Parent terms: is a genetic disease
Evidence codes: ISO sequence orthology

Genes annotated directly (1):
- Aqp1 (aquaporin 1): ISO from OMIM; ISO from ClinVar PMID:28492532
